Set: GOMF_UBIQUITIN_UBIQUITIN_LIGASE_ACTIVITY
Species: Mus musculus
Database: MSigDB 2026.2.Mm, GO molecular function
Description: ubiquitin-ubiquitin ligase activity
Exact source: GO:0034450

Members (16):
- Amfr (autocrine motility factor receptor)
- Anapc11 (anaphase promoting complex subunit 11)
- Huwe1 (HECT, UBA and WWE domain containing 1)
- Itch (itchy, E3 ubiquitin protein ligase)
- Peli1 (pellino 1)
- Ppil2 (peptidylprolyl isomerase (cyclophilin)-like 2)
- Prpf19 (pre-mRNA processing factor 19)
- Rbx1 (ring-box 1)
- Stub1 (STIP1 homology and U-Box containing protein 1)
- Traf6 (TNF receptor-associated factor 6)
- Trip12 (thyroid hormone receptor interactor 12)
- Ube2k (ubiquitin-conjugating enzyme E2K)
- Ube4a (ubiquitination factor E4A)
- Ube4b (ubiquitination factor E4B)
- Ubox5 (U box domain containing 5)
- Ubr5 (ubiquitin protein ligase E3 component n-recognin 5)
